Transcription factor: Cbx6 (chromobox 6)
Species: Mus musculus
Database: TFLink, small- and large-scale evidence

Targets (159):
Ado, Adra1d, Ak1, Ap2a1, Apba2, Atosb, Atp10d, Bcl11b, Bmf, Caap1, Cacnb2, Ccne1, Ccr9, Cd63, Cdc20b, Cfap20dc, Cfap52, Cic, Clptm1l, Col27a1, Ctdspl, Cwc25, Cxxc4, Dclre1c, Dll1,
Dsp, Erbb4, Esam, Exoc4, Eya4, Fam111a, Fibcd1, Fli1, Foxe1, Foxl2, Foxp2, Fxyd7, Gar1, Gata2, Gfra2, Gfra4, Gpat3, H2az2, Hand1, Hif1a, Hivep2, Hmox1, Hoxa9, Hoxb2, Hoxd3,
Idh1, Igf1, Iscu, Isl2, Jtb, Kcnc1, Kcnk12, Kcnk6, Kctd21, Kdm4c, Keap1, Klhl5, Kmt2a, Lig4, Lingo1, Lmbr1l, Lrrc40, Lrrc7, Ly6h, Mdga2, Med13, Meis1, Meis2, Mfsd2a, Mmp25,
Mob3c, Mrps31, Msx2, Mtnd1, Mus81, Myb, Mynn, Natd1, Ndufb2, Ndufs7, Nkx2-2, Nkx2-3, Nop58, Nr2f1, Nsg1, Nutf2, Palld, Pde4d, Pikfyve, Pipox, Pitx2, Plekhb1, Polr1h, Polr1has, Prdm16,
Prdm4, Prodh, Prok2, Prox1, Prr16, Ptk2, Pym1, Ripply2, Ripply3, Rnf43, Robo2, Rreb1, Rsrc1, Runx3, Sart3, Scrt1, Sdk2, Secisbp2l, Sema4c, Shox2, Six3, Slc16a10, Slc35d3, Slc39a3, Smim7,
Sntg1, Snx12, Speg, Srsf11, Stx8, Tbr1, Tdh, Tenm2, Tlcd2, Tmem178b, Tmem38a, Trib1, Trim2, Trip4, Trp53inp1, Trp53inp2, Trp73, Tsr3, Usp32, Usp35, Vgll4, Vwa2, Vwc2, Wdr7, Wdtc1,
Whrn, Xpnpep1, Ypel5, Zfp398, Zfp516, Zfp536, Zfyve1, Zic1, Zswim8
